GO term: cortical cytoskeleton
Species: Homo sapiens
Database: Gene Ontology annotations
Description: The portion of the cytoskeleton that lies just beneath the plasma membrane.
Identifier: GO:0030863
Parent terms: is a cytoskeleton; part of cell cortex
Child terms with annotated genes: cortical actin cytoskeleton (79); cortical microtubule cytoskeleton (5); cytoskeleton of presynaptic active zone (2)
Aspect: cellular component
Evidence codes: IBA biological aspect of ancestor; IDA direct assay; IEA electronic annotation; ISS sequence or structural similarity; NAS non-traceable author statement; TAS traceable author statement

Genes annotated directly (13):
- GYPC (glycophorin C (Gerbich blood group)): is active in, IBA | located in, IDA PMID:16669616; NAS PMID:37895291; IEA
- DLG4 (discs large MAGUK scaffold protein 4): located in, IDA PMID:12151521
- SELE (selectin E): located in, IDA PMID:8609175
- MPP1 (MAGUK p55 scaffold protein 1): located in, NAS PMID:37895291; IEA
- EZR (ezrin): located in, TAS PMID:11598191
- NSMF (NMDA receptor synaptonuclear signaling and neuronal migration factor): located in, ISS
- CAPZA2 (capping actin protein of muscle Z-line subunit alpha 2): is active in, IBA | located in, IEA
- CTTN (cortactin): located in, IDA PMID:12151401
- TRPC4 (transient receptor potential cation channel subfamily C member 4): located in, IDA PMID:16254212
- EPB41 (erythrocyte membrane protein band 4.1): is active in, IBA | located in, IDA PMID:16254212; NAS PMID:37895291
- CAPZA3 (capping actin protein of muscle Z-line subunit alpha 3): is active in, IBA | located in, IEA
- SLC4A1 (solute carrier family 4 member 1 (Diego blood group)): located in, IDA PMID:16669616; IEA
- DBN1 (drebrin 1): located in, TAS PMID:17251419

Genes annotated directly: is active in, IBA (4):
- ARPC5 (actin related protein 2/3 complex subunit 5)
- ARPC5L (actin related protein 2/3 complex subunit 5 like)
- CAPZA1 (capping actin protein of muscle Z-line subunit alpha 1)
- EPB41L2 (erythrocyte membrane protein band 4.1 like 2)

Genes annotated directly: located in, IEA (13):
- ACTB (actin beta)
- DMTN (dematin actin binding protein)
- NOS2 (nitric oxide synthase 2)
- CAPZB (capping actin protein of muscle Z-line subunit beta)
- TPM4 (tropomyosin 4)
- FLNA (filamin A)
- SPTBN5 (spectrin beta, non-erythrocytic 5)
- SPTAN1 (spectrin alpha, non-erythrocytic 1)
- MYH9 (myosin heavy chain 9)
- SPTBN1 (spectrin beta, non-erythrocytic 1)
- EPB42 (erythrocyte membrane protein band 4.2)
- SPTA1 (spectrin alpha, erythrocytic 1)
- TMOD1 (tropomodulin 1)

Complexes and other annotated entities (1):
- Actin junctional complex: located in, NAS PMID:37895291

Further genes annotated to more specific terms (80):
- ACTN1 (actinin alpha 1)
- ACTN2 (actinin alpha 2)
- ACTN3 (actinin alpha 3)
- ACTN4 (actinin alpha 4)
- ACTR2 (actin related protein 2)
- AKAP13 (A-kinase anchoring protein 13)
- ANLN (anillin, actin binding protein)
- BSN (bassoon presynaptic cytomatrix protein)
- CALB1 (calbindin 1)
- CALB2 (calbindin 2)
- CAP1 (cyclase associated actin cytoskeleton regulatory protein 1)
- CAPN2 (calpain 2)
- CDH1 (cadherin 1)
- CDH2 (cadherin 2)
- CFL1 (cofilin 1)
- CIB2 (calcium and integrin binding family member 2)
- CLASP1 (cytoplasmic linker associated protein 1)
- CLASP2 (cytoplasmic linker associated protein 2)
- CLDN5 (claudin 5)
- CORO1A (coronin 1A)
- COTL1 (coactosin like F-actin binding protein 1)
- DLC1 (DLC1 Rho GTPase activating protein)
- DSTN (destrin, actin depolymerizing factor)
- EEF1A1 (eukaryotic translation elongation factor 1 alpha 1)
- FCHSD1 (FCH and double SH3 domains 1)
- FLOT1 (flotillin 1)
- FLOT2 (flotillin 2)
- GMFB (glia maturation factor beta)
- GMFG (glia maturation factor gamma)
- GSN (gelsolin)
- GYS2 (glycogen synthase 2)
- HIP1 (huntingtin interacting protein 1)
- HIP1R (huntingtin interacting protein 1 related)
- IQGAP1 (IQ motif containing GTPase activating protein 1)
- KNCN (kinocilin)
- KRT19 (keratin 19)
- LANCL2 (LanC like glutathione S-transferase 2)
- LASP1 (LIM and SH3 protein 1)
- LLGL1 (LLGL scribble cell polarity complex component 1)
- LLGL2 (LLGL scribble cell polarity complex component 2)
- MAEA (macrophage erythroblast attacher, E3 ubiquitin ligase)
- MAPRE1 (microtubule associated protein RP/EB family member 1)
- MED28 (mediator complex subunit 28)
- MISP (mitotic spindle positioning)
- MLPH (melanophilin)
- MTSS2 (MTSS I-BAR domain containing 2)
- MYADM (myeloid associated differentiation marker)
- MYO1A (myosin IA)
- MYRIP (myosin VIIA and Rab interacting protein)
- MYZAP (myocardial zonula adherens protein)
- NF2 (NF2, moesin-ezrin-radixin like (MERLIN) tumor suppressor)
- NUMA1 (nuclear mitotic apparatus protein 1)
- PCLO (piccolo presynaptic cytomatrix protein)
- PDE4DIP (phosphodiesterase 4D interacting protein)
- PIEZO1 (piezo type mechanosensitive ion channel component 1 (Er blood group))
- PIEZO2 (piezo type mechanosensitive ion channel component 2)
- PJVK (pejvakin)
- PLEKHH2 (pleckstrin homology, MyTH4 and FERM domain containing H2)
- PLS1 (plastin 1)
- PPP1R9A (protein phosphatase 1 regulatory subunit 9A)
- PPP1R9B (protein phosphatase 1 regulatory subunit 9B)
- PRKCB (protein kinase C beta)
- RAPGEF3 (Rap guanine nucleotide exchange factor 3)
- RDX (radixin)
- RTKN (rhotekin)
- SAMD14 (sterile alpha motif domain containing 14)
- SHROOM1 (shroom family member 1)
- SHROOM2 (shroom family member 2)
- SHROOM3 (shroom family member 3)
- SHROOM4 (shroom family member 4)
- SLC2A1 (solute carrier family 2 member 1)
- SNX9 (sorting nexin 9)
- SPTB (spectrin beta, erythrocytic)
- SPTBN2 (spectrin beta, non-erythrocytic 2)
- SPTBN4 (spectrin beta, non-erythrocytic 4)
- TMC2 (transmembrane channel like 2)
- TRPV4 (transient receptor potential cation channel subfamily V member 4)
- VCL (vinculin)
- WASL (WASP like actin nucleation promoting factor)
- WDR1 (WD repeat domain 1)
